Organism: Danio rerio
Source: ZFIN single-gene phenotypes, by affected structure or process
Aspect: zebrafish anatomy

Genes whose perturbation gives this phenotype (12):
- clocka (clock circadian regulator a): (decreased amount) AB + MO1-clocka ZDB-PUB-170709-3
- dharma (dharma): (absent) dharma<m168/m168> (AB) ZDB-PUB-000309-27
- gdf3 (growth differentiation factor 3): (anterior region absent) gdf3<zy52/zy52> (AB) ZDB-PUB-171117-6; (posterior region absent) gdf3<zy52/zy52> (AB) ZDB-PUB-171117-6; (anterior region absent) gdf3<zy51/zy51> (AB) ZDB-PUB-171117-6; 1 more
- mapkap1 (MAPK associated protein 1): (increased width) WT + MO2-mapkap1 ZDB-PUB-150225-2; (increased width) WT + MO1-mapkap1 ZDB-PUB-150225-2
- gon4lb (gon-4 like b): (mediolateral intercalation decreased process quality) gon4lb<vu66/vu66> ZDB-PUB-180405-9
- doc: (undifferentiated) doc<tt258/tt258> ZDB-PUB-970210-9
- disc1 (DISC1 scaffold protein): (increased width) WT + MO5-disc1 ZDB-PUB-110901-1; (sigmoid) WT + MO5-disc1 ZDB-PUB-110901-1
- dkk1b (dickkopf WNT signaling pathway inhibitor 1b): (filamentous actin polarity) ml1Tg/ml1Tg + MO3-dkk1b ZDB-PUB-191202-3; (filamentous actin spatial pattern) ml1Tg/ml1Tg + MO3-dkk1b ZDB-PUB-191202-3
- wnt8a (wingless-type MMTV integration site family, member 8a): (increased amount) AB/TU + MO2-wnt8a ZDB-PUB-141106-9; (increased distribution) AB/TU + MO2-wnt8a ZDB-PUB-141106-9
- cdh2 (cadherin 2, type 1, N-cadherin (neuronal)): (mesodermal cell mislocalised) cdh2<m117/m117> ZDB-PUB-071210-3
- lbx2 (ladybird homeobox 2): (increased distribution) AB/TU + MO4-tp53 + MO5-lbx2 + MO8-lbx2 ZDB-PUB-141106-9; (increased distribution) AB/TU + MO4-tp53 + MO6-lbx2 + MO7-lbx2 ZDB-PUB-141106-9; (increased amount) AB/TU + MO4-tp53 + MO6-lbx2 + MO7-lbx2 ZDB-PUB-141106-9; 1 more
- wnt11f2 (wnt 11, family member 2): (decreased length) wnt11f2<tz216/tz216> (AB) ZDB-PUB-070813-31

Further genes annotated to more specific terms (46):
s1pr1, amotl2a, rcor1, bmp4, foxa3, tax1bp3, marchf5, arpin, tdgf1, desi2, snai1a, ndr2, tdp2b, antxr2a, swap70b, ipo8, snai1b, def6a, tbx16, greb1, eaf2, dns, gpc4, noto, vsx1,
rap1b, ctnnb2, cfl1, ndr1, diaph2, prickle1a, foxh1, eaf1, tbxta, setdb2, vangl2, mib1, s1pr2, ptk2ab, spint2, klf17, cdh1, wnt9b, mcamb, wnt5b, axin1

Phenotype: axial mesoderm
Region of the mesoderm that is located along the rostral-caudal axis of the embryo.
Identifier: ZFA:0001204
Parent terms: is a mesoderm
Child terms with annotated genes: prechordal plate (41); axial chorda mesoderm (16)
